Organism: Macaca mulatta
Source: Gene Ontology annotations
Aspect: biological process
Evidence codes: IBA biological aspect of ancestor; IEA electronic annotation

Genes annotated directly (3):
- LOC106993942 (galectin-9B): involved in, IBA
- TARM1 (T cell-interacting, activating receptor on myeloid cells 1): involved in, IBA
- LOC100427967 (galectin-9): involved in, IBA

Genes annotated directly: involved in, IEA (4):
- CD274 (CD274 molecule)
- TWSG1 (twisted gastrulation BMP signaling modulator 1)
- VSIR (V-set immunoregulatory receptor)
- ARG2 (arginase 2)

GO term: negative regulation of CD4-positive, alpha-beta T cell proliferation
Any process that stops, prevents or reduces the frequency, rate or extent of CD4-positive, alpha-beta T cell proliferation.
Identifier: GO:2000562
Parent terms: is a negative regulation of alpha-beta T cell proliferation; is a negative regulation of CD4-positive, alpha-beta T cell activation; is a regulation of CD4-positive, alpha-beta T cell proliferation
Regulates: negatively regulates CD4-positive, alpha-beta T cell proliferation
